Organism: Mus musculus
Source: miEAA, GO Annotations indirect mature

microRNAs (9):
- mmu-miR-1905
- mmu-miR-1936
- mmu-miR-501-5p
- mmu-miR-15a-5p
- mmu-miR-1264-3p
- mmu-miR-484
- mmu-miR-34b-3p
- mmu-miR-17-5p
- mmu-miR-490-3p

microRNA set: negative regulation of nucleic acid-templated transcription (GO:1903507)
